Organism: Mus musculus
Source: Gene Ontology annotations
Aspect: molecular function
Evidence codes: IBA biological aspect of ancestor; IEA electronic annotation; ISO sequence orthology; ISS sequence or structural similarity

Genes annotated directly (1):
- Rnmt (RNA (guanine-7-) methyltransferase): enables, IEA; ISO; ISS; IBA; 1 more

GO term: mRNA 5'-cap (guanine-N7-)-methyltransferase activity
Catalysis of the reaction: S-adenosyl-L-methionine + G(5')pppR-RNA = S-adenosyl-L-homocysteine + m7G(5')pppR-RNA. m7G(5')pppR-RNA is mRNA containing an N7-methylguanine cap; R may be guanosine or adenosine.
Identifier: GO:0004482
Parent terms: is a N-methyltransferase activity; is a mRNA methyltransferase activity
